Organism: Mus musculus
Source: MSigDB 2026.2.Mm, Mammalian Phenotype Ontology

Members (31):
- Fgfr3 (fibroblast growth factor receptor 3)
- Tfap2a (transcription factor AP-2, alpha)
- Tnfrsf11b (tumor necrosis factor receptor superfamily, member 11b (osteoprotegerin))
- Ednra (endothelin receptor type A)
- Nog (noggin)
- Prrx1 (paired related homeobox 1)
- Gdf6 (growth differentiation factor 6)
- Gata3 (GATA binding protein 3)
- Naglu (alpha-N-acetylglucosaminidase (Sanfilippo disease IIIB))
- Pbx1 (pre B cell leukemia homeobox 1)
- Foxc2 (forkhead box C2)
- Pou3f4 (POU domain, class 3, transcription factor 4)
- Chd7 (chromodomain helicase DNA binding protein 7)
- Emx2 (empty spiracles homeobox 2)
- Foxi3 (forkhead box I3)
- Tbx1 (T-box 1)
- Hoxa2 (homeobox A2)
- Ece1 (endothelin converting enzyme 1)
- Pou3f3 (POU domain, class 3, transcription factor 3)
- Dlx1 (distal-less homeobox 1)
- Dlx2 (distal-less homeobox 2)
- Fgfr1 (fibroblast growth factor receptor 1)
- Eya1 (EYA transcriptional coactivator and phosphatase 1)
- Morc2a (microrchidia 2A)
- Traf6 (TNF receptor-associated factor 6)
- Gas1 (growth arrest specific 1)
- Kl (klotho)
- Pax8 (paired box 8)
- Six1 (sine oculis-related homeobox 1)
- Hoxa1 (homeobox A1)
- Dlx5 (distal-less homeobox 5)

Gene list: MP_ABNORMAL_STAPES_MORPHOLOGY
any structural anomaly of the smallest and innermost of the three auditory ossicles
Exact source: MP:0005107
